Organism: Mus musculus
Source: Alliance of Genome Resources disease annotations
Evidence codes: IEA electronic annotation; TAS traceable author statement

Associated genes (2):
- Psap (prosaposin): implicated, TAS (Psap<tm1Suz>) PMID:8776585 | implicated via orthology, IEA based on PSAP (Hsa), Sap-r (Dme), psap (Dre)
- Psapl1 (prosaposin-like 1): implicated via orthology, IEA based on Sap-r (Dme)

Disease: combined saposin deficiency
A sphingolipidosis characterized by absence of expression of both isoforms of PSAP (SAP1 and SAP2) resulting in hepatosplenomegaly and severe neurological disease that has material basis in homozygous or compound heterozygous mutation in PSAP on 10q22.1.
Identifier: DOID:0111330
Synonyms: COMBINED PSAP DEFICIENCY; combined SAP deficiency; encephalopathy due to prosaposin deficiency; prosaposin deficiency; PSAPD; SPHINGOLIPID ACTIVATOR PROTEIN 1 DEFICIENCY
Parent terms: is a metachromatic leukodystrophy
